PD182166
Homo sapiens, Probes & Drugs

Targets (4):
- ESR2 (estrogen receptor 2): biochemical pActivity 7.12
- ESRRA (estrogen related receptor alpha): biochemical pActivity 7.12
- ESR1 (estrogen receptor 1): biochemical pActivity 5.82
- ESRRB (estrogen related receptor beta): biochemical pActivity 5.82
